# regulation of mitochondrial membrane permeability

Organism: Saccharomyces cerevisiae S288C
Source: Gene Ontology annotations
Aspect: biological process
Evidence codes: IBA biological aspect of ancestor; IDA direct assay

Any process that modulates the frequency, rate or extent of the passage or uptake of molecules by the mitochondrial membrane.

Genes annotated directly (4):
- AAC1 (ADP/ATP carrier protein AAC1): involved in, IBA
- AAC3 (ADP/ATP carrier protein AAC3): involved in, IBA
- PET9 (ADP/ATP carrier protein PET9): involved in, IBA
- TIM50 (protein translocase subunit TIM50): involved in, IDA PMID:16763150

Identifier: GO:0046902
Synonyms: regulation of transport across mitochondrial membrane
Parent terms: is a regulation of membrane permeability
